Organism: Homo sapiens
Source: miEAA, miRPathDB GO Biological process mature

microRNAs (8):
- hsa-miR-133b
- hsa-miR-125a-5p
- hsa-miR-9-5p
- hsa-miR-126-3p
- hsa-miR-200a-3p
- hsa-miR-146a-5p
- hsa-miR-624-3p
- hsa-miR-101-3p

microRNA set: telencephalon cell migration
